Phenotype: optic nerve formation
Species: Danio rerio
Database: ZFIN single-gene phenotypes, by affected structure or process
Description: The process that gives rise to the optic nerve. This process pertains to the initial formation of a structure from unspecified parts. The sensory optic nerve originates from the bipolar cells of the retina and conducts visual information to the brainstem. The optic nerve exits the back of the eye in the orbit, enters the optic canal, and enters the central nervous system at the optic chiasm (crossing) where the nerve fibers become the optic tract just prior to entering the hindbrain.
Identifier: GO:0021634
Parent terms: is a cranial nerve formation; part of optic nerve morphogenesis
Aspect: biological process

Genes whose perturbation gives this phenotype (2):
- gli2a (GLI family zinc finger 2a): (disrupted) gli2a<ty119/ty119> ZDB-PUB-990302-44
- islr2 (immunoglobulin superfamily containing leucine rich repeat 2): (decreased process quality) islr2<sa82/sa82> ZDB-PUB-151024-9
